GO term: cell migration involved in mesendoderm migration
Species: Homo sapiens
Database: Gene Ontology annotations
Description: The orderly movement of epithelial cells from one site to another that contributes to the migration of mesendodermal tissue.
Identifier: GO:0090134
Parent terms: is a cell migration involved in gastrulation; part of mesendoderm migration
Aspect: biological process
Evidence codes: ISS sequence or structural similarity

Genes annotated directly (1):
- APELA (apelin receptor early endogenous ligand): involved in, ISS
